Organism: Homo sapiens
Source: miEAA, NPInter precursor

microRNAs (1):
- hsa-mir-210

microRNA set: NONHSAG026319
